# PMC5531683-ppat.1006508.s006.xlsx-cluster Vs KSHV down-Unnamed 18

Organism: Homo sapiens
Source: Enrichr library Rummagene signatures
Set type: gene sets mined from supplementary tables of open-access papers
Resource: https://rummagene.com/

Labelled down (212):
GRK3, PSMD9, LEF1, NMNAT3, EXOSC10, CASTOR3P, MAP7, RPL34, GRIK1, ZFHX4, H2AZ2, H3C15, LARGE1, ETS1, COG5, PLEKHA7, DLG1, MAP9, BICDL2, NCBP2L, EML4, LPIN2, RWDD1, ZBED5, VPS26C,
PGP, WDR11, TMEM132D, RUNX1T1, PHF20L1, TRAF4, PCBP1, DPP6, ALDH1L1, FCRL5, GCOM1, RUNDC3A, FOXN3, FAM168A, TRHDE, RCC1, KCNK15, CHMP6, FREM3, RCN1, WASH3P, HAND2, MPC2, EIF4ENIF1, GML,
LRP8, OR4M2B, BPTF, POLR2M, MEF2C, POLG, MCM3AP, SETD4, WASH6P, ANKRD6, PLEKHA2, KDM1A, IL17RC, POU5F1B, NRXN1, HOXD1, TNFRSF14, POU5F1, SOX11, LRRC52, KTI12, ASAH1, AFDN, UBB, SLCO2B1,
L3MBTL2, SLX4, SEMA6A, IRX6, RTP1, ADGRD1, CCDC146, HMGA1, GMDS, KCNMB2, VRK2, TLR5, STAT4, CELF2, WDR81, WASH4P, VSTM4, CYFIP2, CASTOR2, POU3F1, SAMD13, GAD1, AKT1, GALNT14, PARD6G,
SMG6, PELP1, ZNF248, TRAF3IP2, TRIM17, PDGFC, ANK2, PPP1R15B, BDNF, ZDHHC4, TM4SF1, CLSTN2, TMEM18, INPP5B, LRP4, PTPRN2, MYZAP, TRPV1, LOXL4, BNIP3L, CHRFAM7A, CCDC25, MMAB, NFATC3, MSRB3,
CAPN15, DOK6, PILRB, CBLL2, LDHB, CHRNA7, LITAF, SUN2, DNM3, FHL3, TUBA1C, HOXA3, OVOL1, BIRC5, NAP1L4, LUZP1, OR4M2, TXNDC12, AMER3, ADAMTS9, CDCA7, NFASC, ANKRD42, AOAH, GREM1,
PCGF3, H3C13, FANCL, OR4M1, CD59, HAO2, H3C14, CATIP, LINC02210-CRHR1, PKP4, MLLT6, FAM78B, PEF1, CFAP100, MAP4K3, USP12, UTP11, ZFTA, DGUOK, WASH2P, MAGI2, IGSF6, CERS3, NUDT14, DUS4L,
FAM181A, VEGFC, LINGO1, OTOA, AEBP2, CACFD1, TANK, MMP25, HOXB6, TUB, PLET1, HOXA13, CBLL1, TUBA1B, RIC3, MAMDC2, CRHR1, SVIL, NCBP2, PDE5A, METTL9, EIPR1, RAPGEF4, PIK3C2B, CDC27,
LAMA4, NARS2, FUT8, CDH12, CCN5, NR1H2, WASHC1, FBXL13, FCRL3, SMARCAD1, COL6A2, CST6

Study: PMC5531683
